# CSNK2A2 (casein kinase 2 alpha 2)

Organism: Homo sapiens
Source: KEA3, HIPPIE library
Content: binding partners from HIPPIE

Interacting proteins (389):
TTC3, SRP9, RPS14, SDC2, RPS6, PTPN1, PRPF19, RPS4X, TERF1, WWOX, PHRF1, CDC25C, LAMC3, CASQ2, MICAL3, ZC3H18, SLC18A2, PTPN4, CASK, DSC2, MDM2, UBE2E3, CHEK2, HLX, YBX1,
EFTUD2, HSPB1, HDGFL2, TGFBR1, RPS26, RPL23, TCOF1, PPP1R2, TERF2, POP1, MAF1, HSPH1, GTF3C1, GCFC2, DDX54, HSP90B1, NEFH, HSPA9, VIM, UBE2E1, RPS13, AGRN, CSNK2A2, RPL37, HEXIM2,
PYHIN1, DDX41, PPP1R1B, DVL3, NKTR, ARRB2, RPL32, DPF3, EIF3H, VSX2, OSBPL8, RPA3, JPH4, LUC7L, WAS, TRIM28, PIN4, RELA, LAMC1, GTF2A1, SRRM2, LGALS3, WDR5, HEXIM1, ZNF219,
COIL, CCDC59, XRCC1, RPL29, GPATCH2, ZNF592, SAT1, HMGA2, FBRS, CLTB, ZFYVE26, MYCN, RPS28, EIF3M, SDAD1, RPL4, DPP9, PITPNM1, NFX1, PIP4K2A, CAMSAP2, SRRM1, RPLP2, ADH1A, AQP4,
PTPRC, WDR26, RPL35, KSR1, RPS24, PDZK1, THRAP3, RPL26L1, ZNF568, SIRT1, UBE2R2, PAK1, RING1, MAK16, RPL27A, MEN1, CRYZ, DVL2, H1-2, MLX, ACTBL2, JADE3, PIWIL2, NCF1, XPC,
SGPL1, DDX10, MGMT, DELEC1, SLBP, GTF2A1L, GPC4, EMSY, NRP1, TRIM41, RPL38, EIF3F, MED21, L1CAM, RPA1, RPL17, TOP1, RBM10, ASL, KIF1C, CDK11A, NTRK1, RPL36A, NUCLEOLIN, RYBP,
SIRT7, ARL6IP4, FBRSL1, RPS11, WDR18, ZNF670, PPIA, PRKDC, RABEP1, RPL18A, TAF1D, KDM1A, TSPYL2, STX1A, BCAS2, LUC7L2, WDR46, RPS15, EIF2B5, SIN3A, ERH, BCR, YAF2, ASH2L, RANBP9,
POLR2E, SUMO1, EIF3J, TSPYL1, MED4, PPP1R15A, ZSCAN5A, PBK, BHLHE40, CDK16, ZNF781, HSPA8, HSPA5, WDR48, EGLN3, MED6, UBA52, FXR2, CCNL1, SNCA, SULF2, CCT8, FOXH1, FOS, PIP4K2C,
CDK11B, KLF1, NKAP, HNRNPU, DEK, RPS8, DCPS, RPL11, FANCA, EIF3I, NOP56, CCDC6, NIFK, BAG2, RPS16, RPS29, BID, NOP2, HUWE1, KIF5C, PNN, AIM2, COL5A1, TP53, HDAC1,
NOLC1, PTCH1, PICALM, SUPT5H, MAP1LC3A, EIF3B, HDAC3, RNGTT, PCGF3, PLRG1, HDAC6, TOP2A, MS4A1, PCGF6, REPS2, HNRNPC, AUTS2, XPO1, ATF2, RPL31, CABP1, PRMT1, SPIB, GFAP, MED20,
ZCCHC17, SURF6, RPS27L, RPL22, DCAF7, RPL8, ABT1, NDE1, SF1, PPP1R8, RPS27A, SRP14, LPIN3, CSNK2A1, MEAF6, SPP1, EIF3C, TMEM126A, BTF3, SNU13, ARR3, RNPS1, BCLAF1, P4HB, EPB41L3,
SQSTM1, PRR14L, MAPK14, RPL27, CCDC86, ZMYND8, HSP90AB1, NCKIPSD, CCT5, RPS3, ARHGAP39, BRD2, BRF1, SOX2, TTLL12, BHLHE41, RPL26, GALNT8, RPL37A, FKBP3, CEPT1, FAU, KRT90P, MYF5, IL16,
MEPCE, ASCC1, TTLL7, ZNF687, BCL7B, RPS3A, CAP2, TUBB4B, DPY30, EXOC5, RRP1B, SAP30BP, MAPK8, IRS1, ACACA, PRNP, HPS5, RNF113A, SNX6, HMGA1, KIF1B, CBX4, CTDP1, PRRC2C, CDC37,
CCNK, RPA2, PGAM5, ARK2N, PRPF40A, TGM2, CCNL2, RPS2, VSX1, ATF1, RPL36AL, CREBBP, HIRIP3, NEDD8, FGF1, ABCA1, RGS19, MYC, PIN1, MED23, RPS27, NR1D2, HSD17B8, JUN, RPL28,
RPL13, DDX24, CREM, WDR82, IFT88, RPL19, CAV1, SUB1, RPL23A, HDAC2, RPS23, NOP58, FGF2, RPL24, HSP90AA1, GTPBP4, RSRC1, RNF111, CDK2, PTEN, CBX2, CDC5L, HADHA, RBBP5, TCF7L2,
IRS4, PSMB5, RUVBL2, HAGHL, EIF2B2, PCGF5, LARP7, SYNM, IFI16, CAVIN1, AAVS1, SAP18, PAF1, HADHB
